meiotic sister chromatid cohesion
Macaca mulatta, Gene Ontology annotations

The cell cycle process in which sister chromatids of a replicated chromosome are joined along the entire length of the chromosome during meiosis.

Identifier: GO:0051177
Parent terms: is a sister chromatid cohesion
Child terms with annotated genes: establishment of meiotic sister chromatid cohesion (1); meiotic sister chromatid cohesion, centromeric (6)
Aspect: biological process
Evidence codes: IBA biological aspect of ancestor; IEA electronic annotation

Genes annotated directly (3):
- GTF2B (general transcription factor IIB): involved in, IEA
- HORMAD1 (HORMA domain containing 1): involved in, IEA
- HORMAD2 (HORMA domain containing 2): involved in, IEA

Genes annotated directly: involved in, IBA (6):
- SGO2 (shugoshin 2)
- F6PNW7
- REC8 (REC8 meiotic recombination protein)
- PPP2R5D (protein phosphatase 2 regulatory subunit B'delta)
- PPP2R5C (protein phosphatase 2 regulatory subunit B'gamma)
- SGO1 (shugoshin 1)

Further genes annotated to more specific terms (6):
PPP2R1B, BUB1B, BUB1, PPP2R1A, ACSL6, STAG3
